Organism: Mus musculus
Source: miEAA, miRWalk GO mature

microRNAs (8):
- mmu-miR-24-3p
- mmu-miR-34b-5p
- mmu-miR-17-5p
- mmu-miR-297a-5p
- mmu-miR-30e-5p
- mmu-miR-541-5p
- mmu-miR-15a-5p
- mmu-miR-26a-5p

microRNA set: GO0043522 leucine zipper domain binding
